Organism: Homo sapiens
Source: miEAA, miRPathDB GO Biological process mature

microRNAs (3):
- hsa-miR-1-3p
- hsa-miR-133a-3p
- hsa-miR-133b

microRNA set: response to cGMP
